vitamin D 24-hydroxylase activity (GO:0070576)
Rattus norvegicus, miEAA, GO Annotations indirect mature

microRNAs (1):
rno-miR-125b-5p
